# extracellular matrix assembly (GO:0085029)

Organism: Drosophila melanogaster
Source: FlyEnrichr library GO Biological Process GeneRIF
Set type: genes linked to the term through PubMed papers that mention both

Genes (11):
atk, Col4a1, Cp36, DAAM, dia, LanB1, Mmp1, Mmp2, obst-A, rhea, SPARC
